Organism: Xenopus tropicalis
Source: Gene Ontology annotations
Aspect: molecular function
Evidence codes: IBA biological aspect of ancestor

Genes annotated directly (1):
- slc25a1 (solute carrier family 25 member 1): enables, IBA

GO term: citrate secondary active transmembrane transporter activity
Enables the transfer of citrate from one side of a membrane to the other, up its concentration gradient. The transporter binds the solute and undergoes a series of conformational changes. Transport works equally well in either direction and is driven by a chemiosmotic source of energy. Secondary active transporters include symporters and antiporters.
Identifier: GO:0071913
Synonyms: citrate carrier activity
Parent terms: is a tricarboxylate secondary active transmembrane transporter activity; is a citrate transmembrane transporter activity
